Organism: Mus musculus
Source: Gene Ontology annotations
Aspect: biological process
Evidence codes: IMP mutant phenotype

Genes annotated directly (1):
- Fut7 (fucosyltransferase 7): involved in, IMP PMID:8752218

Further genes annotated to more specific terms (9):
Ptger4, Ripor2, Il1r1, Cd99, Adam8, Pawr, Mdk, Cd99l2, Ptger3

GO term: regulation of neutrophil extravasation
Any process that modulates the frequency, rate or extent of neutrophil extravasation.
Identifier: GO:2000389
Parent terms: is a regulation of cellular extravasation; is a regulation of neutrophil migration
Regulates: regulates neutrophil extravasation
Child terms with annotated genes: positive regulation of neutrophil extravasation (9)
